Organism: Homo sapiens
Source: ChEA3 tissue library, liver
Content: genes co-expressed with the factor in samples of this tissue

Co-expressed genes (300):
SLC16A2 AR ACACB DHTKD1 ACSM2B CYP8B1 MAT1A SLC22A1 ALDH5A1 SARDH ACSM2A CHN2 NR1I2 CYP4F3 BAAT GATM CDH23 SEC14L2 GGCX ABAT CYP4A11 SRD5A1 MOGAT2 ECHDC2 MCCC2
GNE HAO2 SLC27A5 GPLD1 BHMT2 PNPO HOMER2 CPN2 XDH ABCG8 ABCA6 CYP4A22 PIPOX EHHADH F9 ITIH1 CES3 DMGDH HAO1 CYP4F2 AZGP1 ANO1 KCND3 UPB1 DPYS
SLC6A1 IVD C1RL MTARC2 OGDHL MOCS1 FMO3 HSD17B4 TNS2 ACOX2 SHMT1 FMO4 ADGRA3 KLF15 ST6GAL1 TMT1A TFR2 ABCC9 ABCC6 ALDH1L1 HOGA1 MAOB PROC KNG1 ALDH4A1
APBA1 AQP9 PID1 ETNK2 SORD A1CF SLC47A1 PAH ENTPD5 C6 GCKR ADH6 HNF4A HMGCS2 HYAL1 RANBP10 SLC25A13 RAPH1 PCK2 PBLD FAM47E SLC28A1 PER3 ACADL AZGP1P1
TTC38 HJV BOK IYD BDH1 GRHPR SLC35D1 PHYHD1 CGNL1 SLC25A42 HSD17B6 GLYATL1 ADH1C TKFC UROC1 PPARA CYP2C18 CMBL PIK3R1 NNT IDO2 MAN1C1 ACBD4 FOLH1B LPA
C3P1 OAF LRRC3 AZGP1P2 AOX1 AASS IGF1 SLC38A4 F11 CBS CDHR5 APOF ALDH8A1 GLYAT CYP27A1 ADHFE1 PGM1 FOLH1 AKR1D1 RXRA ALDH6A1 MYORG MTHFD1 PSD4 SLC27A2
BHMT C1R TTPAL CYP2J2 SALL1 CRY2 REPS1 USP30 CYP4V2 EPB41L4B KRT17P8 SERPINC1 KLKB1 GYS2 USH2A HAAO C8A ACSM5 CYP2D6 ACOX1 LDHD PHLPP1 MYO1B ACADSB ABCB11
CAT ALDOB LONP2 ST3GAL6 H6PD AC005336.4 SCP2 DBH FAM149A HLF SERPING1 LIPG RORC SEPSECS MASP1 SMOC1 IL6R ACSL1 SUOX NFIA SERPIND1 EPHX1 CYP4F11 GPAM HSD11B1
C1S GPHN DCAF11 ZNF385B ALAD TRIM66 EPHX2 SS18L1 GFOD2 KLC4 NDRG2 GC GBA3 PRG4 CFHR5 CYP4F12 SLC22A25 F12 SLC25A18 C8B NUGGC SORBS2 FANCC SERPINA4 C2
PON1 SLC22A7 MTMR10 DBT ABCG5 ARID3C SIRT5 SOWAHB ITIH4 FTCD ABHD14B SLCO2B1 PFKFB1 ARHGEF26 SLC41A2 CYP2C9 CYP2A6 TMPRSS6 MTARC1 CTSO SLC46A3 GLYCTK RDH16 ADRA1A WWP1
MTMR4 ADH1B NBPF13P SELENOO CES2 MMUT CES1 AGXT SLC10A1 SLC2A2 TEF ALDH2 C19orf12 IQGAP2 SFXN5 TMEM198B ACBD5 CBX7 PLG SORBS1 LPAL2 GCDH RETSAT TAPT1 ASB13
TUBE1 PHAF1 SMIM14 RP11-132A1.6 N4BP2L1 GLS2 INHBC FAHD2A PCCA CYP2C8 ALDH9A1 MBL2 ACAD10 HPN DAO CPB2 NFIC TTPA C3 LIMS2 KMO CFH HSD17B13 SLC23A2 GOLGA6A

Transcription factor: CUX2 (cut like homeobox 2)
